Organism: Rattus norvegicus
Source: Gene Ontology annotations
Aspect: biological process
Evidence codes: IBA biological aspect of ancestor; IEA electronic annotation; IEP expression pattern

Genes annotated directly (4):
- Mdga1 (MAM domain containing glycosylphosphatidylinositol anchor 1): involved in, IEA
- Mdga2 (MAM domain containing glycosylphosphatidylinositol anchor 2): involved in, IEA
- Dbx1 (developing brain homeobox 1): involved in, IBA; IEA
- Notch1 (notch receptor 1): involved in, IEP PMID:20195794

Further genes annotated to more specific terms (63):
Abt1, Akt1, Arhgap36, Ascl1, Cacna1a, Cln8, Dicer1, Dll4, Dmrt3, Draxin, Dync2h1, Foxn4, Gata2, Gbx1, Gdf7, Gdpd5, Gigyf2, Gli2, Gli3, Gsx1, Gsx2, Hoxc10, Hoxd10, Ift172, Ighmbp2,
Isl1, Isl2, Lbx1, Lhx1, Lhx3, Lhx4, Lhx5, Lmo4, Lonrf2, Mir106a, Mir17, Mir18a, Mir19a, Mir19b1, Mir19b2, Mir20a, Mir92a1, Mir92a2, Mnx1, Nfe2l1, Nkx2-2, Olig2, Olig3, Pax3, Pax7,
Phox2a, Ptch1, Scyl1, Scyl3, Shh, Sox1, Sox13, Sox6, Tal1, Tbx20, Tctn1, Wnt1, Wnt3a

GO term: cell differentiation in spinal cord
The process in which relatively unspecialized cells acquire specialized structural and/or functional features that characterize the cells of the spinal cord. Differentiation includes the processes involved in commitment of a cell to a specific fate.
Identifier: GO:0021515
Parent terms: is a cell differentiation; part of spinal cord development
Child terms with annotated genes: ventral spinal cord interneuron differentiation (11); spinal cord motor neuron differentiation (45); medial motor column neuron differentiation (2); spinal cord association neuron differentiation (14); commissural neuron differentiation in spinal cord (1); spinal cord oligodendrocyte cell differentiation (5)
